SULFADIMETHOXINE
Homo sapiens, Probes & Drugs

Targets (5):
- HTR6 (5-hydroxytryptamine receptor 6): cellular pActivity 6.04
- FOLP: inhibitor; drug target
- LEF: biochemical pActivity 6.6
- LMNA (lamin A/C): biochemical pActivity 8.74
- CYP3A4 (cytochrome P450 family 3 subfamily A member 4): biochemical pActivity 4.4
